# Chemically-Induced Liver Toxicity

Organism: Homo sapiens
Source: DisGeNET, curated associations
Class: Disease or Syndrome

Associated genes (404):
CA3, ABCB1, NAT2, ACTB, ACTN4, ADAM8, AGT, AHR, ALB, ALDH9A1, ALDOB, AMBP, ANXA2, ANXA6, APOA1, APOE, APOH, ARG1, ARNT, BAX, BDH1, BDKRB2, BLVRB, BTD, SERPING1,
C3, CANX, CAT, SERPINA6, CDC25B, CDS1, CHRM3, CKB, CLU, ABCC2, COL3A1, CP, CPS1, CRP, CSF3, CTNNB1, CTSE, CYP1A2, CYP2A6, CYP2B6, CYP2C19, CYP2C9, CYP2E1, CYP3A4, CYP8B1,
DBT, DDB1, GADD45A, DHFR, DLAT, DSC2, E2F1, ECHS1, EIF4EBP2, CELA1, ENO1, EPHX1, ERN1, F3, ACSL1, FASN, FGA, FLT1, FMO3, NR5A2, GC, GDI1, GCLC, GCLM, GOT1,
GPD1, GRK4, GPT, CXCL1, GSN, GSR, GSTA4, GSTM1, GSTM2, GSTM3, GSTM4, GSTP1, GSTT1, HADHA, CFH, HLA-A, HLA-B, HLA-DQB1, HLA-DRB1, HMGB1, HMOX1, HPD, HPX, HRH2, HSPA5,
IFNA2, IFNG, IGF1, IL1A, IL1B, IL4, IL6, IL11, IL17A, IL18, CXCL10, IRAK1, ITPR1, JUND, KNG1, KRT8, KRT18, LBP, LCN2, LGALS3, FADS1, LTF, MAT1A, DNAJB9, MDH1,
ME1, MAP3K5, MMP2, MMP9, ABCC1, MST1, MST1R, MTHFR, NDUFS3, NFE2L2, NME2, NOTCH1, PNP, OGDH, P4HB, PAH, PC, PCOLCE, PCYT1A, PDK4, PGM1, PLAT, PLG, PLS3, POLG,
POLR2G, PON1, PPARA, MED1, PRKCD, PRKDC, PTGS2, PYGL, PZP, RASA1, RBP1, S100A11, CCL2, SHC1, SLPI, SOD1, SOD2, SOD3, SORD, SORL1, SPP1, SRP72, SULT1E1, SULT2B1, SUOX,
TALDO1, TBXA2R, TF, NR2F2, TGFBR1, TLR5, TNF, CCT3, TTR, COL14A1, VEGFA, VIM, VWF, TUBA1A, IL1R2, REEP5, USP5, ACOX3, TAGLN2, NR0B2, PEX11A, GGH, NR1I2, WASL, SELENBP1,
F2RL3, RGN, AIFM1, FCMR, LRAT, NREP, ADIPOQ, SLC22A8, FADS2, GSTO1, ATG5, GDA, EDEM1, PUM1, PAN2, XYLB, NR1I3, NR1H4, ABI1, NR1H3, ACTR3, AASS, BPNT1, TUBB4B, CAP1,
PDLIM5, PNRC1, IMMT, RIPK3, PARK7, CCT5, GANAB, BRD4, PANX1, HACL1, SLC13A4, HAVCR1, EIF2AK1, ERLEC1, CFAP20, NOX4, IL22, TMED7, LAP3, HAO2, ATP6V1D, DHRS7, SPIN2A, UGT1A9, OCIAD1,
TMEM38B, ECHDC1, DNAJC12, MCCC1, COQ9, SENP2, TCTN1, UBA5, UNC93B1, MAP1LC3B, SESN2, SLC10A7, TMEM164, TMEM117, DGAT2, ATOH8, CADPS2, SNX18, RDH13, SGF29, SLC25A29, MTPN, CCDC80, NFXL1, ALDH1L2,
PPTC7, ZDHHC23, PTF1A, H19, MALAT1, MIRLET7B, MIRLET7C, MIRLET7D, MIRLET7G, MIRLET7I, MIR100, MIR107, MIR10A, MIR10B, MIR1-1, MIR122, MIR125B1, MIR125B2, MIR130A, MIR130B, MIR132, MIR141, MIR142, MIR143, MIR148A,
MIR149, MIR150, MIR152, MIR17, MIR18A, MIR181C, MIR188, MIR191, MIR192, MIR193A, MIR194-1, MIR19A, MIR200C, MIR21, MIR210, MIR217, MIR218-1, MIR22, MIR221, MIR222, MIR23A, MIR23B, MIR27B, MIR29B2, MIR29C,
MIR301A, MIR30A, MIR30B, MIR320A, MIR34A, MIR34C, MIR93, MIR99A, SULT1C3, MIR328, MIR335, MIR337, MIR338, MIR342, MIR345, MIR367, MIR361, MIR378A, MIR423, MIR362, MIR452, MIR410, MIR193B, MIR497, MIR499A,
MIR503, MIR505, MIR483, MIR484, MIR455, MIR33B, MIR421, MIR532, MIR574, MIR589, MIR592, MIR625, MIR627, MIR629, MIR651, MIR660, CCR2, MIR766, MIR744, MIR877, MIR885, MIR1468, MIR1246, MIR1247, MIR1249,
MIR1307, MIR1306, MIR1285-1, MIR1291, MIR1260A, MIR1304, MIR1290, MIR1303, MIR764, MIR378C, MIR1260B, MIR3615, MIR4448, MIR4507, MIR151B, MIR4516, MIR378I, MIR3591, MIR4492, MIR1343, MIR5588, MIR5196, MIR6815, MIR6852, MIR7704,
MIR4433B, MIR7977, MIR1273H, MIR6741

UMLS: C4279912
